GOBP_NEGATIVE_REGULATION_OF_LEUKOCYTE_MIGRATION
Homo sapiens, MSigDB 2026.2.Hs, GO biological process

negative regulation of leukocyte migration

Exact source: GO:0002686

Members (49):
- EMILIN1 (elastin microfibril interfacer 1)
- CCL21 (C-C motif chemokine ligand 21)
- GDF15 (growth differentiation factor 15)
- MIR128-1 (microRNA 128-1)
- BCR (BCR activator of RhoGEF and GTPase)
- GCSAM (germinal center associated signaling and motility)
- MIA3 (MIA SH3 domain ER export factor 3)
- CCN3 (cellular communication network factor 3)
- CCL28 (C-C motif chemokine ligand 28)
- HOXA7 (homeobox A7)
- CCL2 (C-C motif chemokine ligand 2)
- MIR24-1 (microRNA 24-1)
- IL27RA (interleukin 27 receptor subunit alpha)
- AKT1 (AKT serine/threonine kinase 1)
- WASL (WASP like actin nucleation promoting factor)
- PTGER4 (prostaglandin E receptor 4)
- SLIT2 (slit guidance ligand 2)
- RIN3 (Ras and Rab interactor 3)
- CD300A (CD300a molecule)
- RIPOR2 (RHO family interacting cell polarization regulator 2)
- MIR146A (microRNA 146a)
- DDT (D-dopachrome tautomerase)
- BMP5 (bone morphogenetic protein 5)
- CD200 (CD200 molecule)
- LRCH1 (leucine rich repeats and calponin homology domain containing 1)
- STAP1 (signal transducing adaptor family member 1)
- MICOS10-NBL1 (MICOS10-NBL1 readthrough)
- C5 (complement C5)
- HMOX1 (heme oxygenase 1)
- MIR223 (microRNA 223)
- APOD (apolipoprotein D)
- PLCB1 (phospholipase C beta 1)
- ADTRP (androgen dependent TFPI regulating protein)
- CCL25 (C-C motif chemokine ligand 25)
- MIF (macrophage migration inhibitory factor)
- GREM1 (gremlin 1, DAN family BMP antagonist)
- CD200R1 (CD200 receptor 1)
- SLAMF8 (SLAM family member 8)
- DPP4 (dipeptidyl peptidase 4)
- DUSP1 (dual specificity phosphatase 1)
- IL33 (interleukin 33)
- CD69 (CD69 molecule)
- PADI2 (peptidyl arginine deiminase 2)
- KLRK1 (killer cell lectin like receptor K1)
- NBL1 (NBL1, DAN family BMP antagonist)
- KLRC4-KLRK1 (KLRC4-KLRK1 readthrough)
- CXCL12 (C-X-C motif chemokine ligand 12)
- C5AR2 (complement C5a receptor 2)
- TNFAIP6 (TNF alpha induced protein 6)
